Iron-sulfur cluster assembly (FESCA)
Drosophila melanogaster, FlyBase metabolic pathways

Identifier: FBgg0002125
Parent terms: subgroup of Cofactors, carriers and vitamin metabolism (COCAVIT)

Members (20):
ABCB7, bcn92, CG13667, CG17683, CG8043, Ciao1, CIAPIN1, dare, Fdx1, fh, galla-2, Grx5, Hsc20, Hsc70-5, IscU, Mms19, ND-ACP, Nfs1, Nubp1, Nubp2
